Organism: Homo sapiens
Source: ChEA3 tissue library, heart
Content: genes co-expressed with the factor in samples of this tissue

Co-expressed genes (300):
PRSS27, GNL3LP1, MTND5P29, EXD3, TUBAP2, MNDA, CEP126, ZNF567, SPACA6, CXorf38, WDR83, STEEP1, UTP23, EPOR, MTND5P11, C17orf75, ABCB10, RHBDD1, TGS1, RRP1, ZNF417, WDR54, RAC3, PTPRC, ZNF282,
NAMPTP1, RAB11FIP4, COL9A1, IFT81, ADNP2, MEMO1, LRRC37A3, UBXN11, ZNF891, TUBG1, PLEKHM3, PLEKHG3, HACD2, FERMT3, PSMC2, PCLAF, PTPN11, EIF4G3, ASPA, WDR7, SELENBP1, FZR1, PCSK6, NBPF9, ZNF160,
KCNJ5, PLEK, RNF14, TMT1A, PSMD11, ELAVL1, JAM2, HBG1, KIFAP3, SNAP23, IRS2, KIF2A, SAFB, SRSF8, BNIP2, PPM1G, GADD45A, SH3BP5, RBM39, PBRM1, PCNP, P2RY1, ISCU, ZKSCAN1, BIRC5,
DMTN, KCTD20, CHD1, SMAD4, LETMD1, MAP3K7CL, NXN, MYLK, LRIG2, CKAP2, KARS1, DOCK8, SLC35E1, RALGAPB, DSE, DAPK1, PRKAA1, NPM1P25, KIFC3, MYBBP1A, PPBP, DHFR, ACOT11, PAQR5, ZC3HAV1,
SLC25A37, EDF1, CMPK1, GSE1, JCAD, LRBA, MTCO3P12, LITAF, UBAP2L, RC3H2, PSMB1, GFI1B, AFG3L2, RNF213, FBXL5, L2HGDH, ZEB2, DNMT1, WLS, USP47, ATP6V0E1, PPP1R9B, MGA, CRTAP, NPEPPS,
PIK3C2A, TTLL10, SLAMF6, RP11-713H12.2, FEN1P1, KRT8P21, GPR32, SYCN, RP11-209D20.2, HDGFL1, OR2T34, VN1R64P, RP11-510M2.4, KRT8P34, FAM170A, SLC25A1P1, MUCL1, CYP4F22, OR10G9, DBX1, RPL23AP75, AC009120.8, OSM, KRT83, GOLM2P1,
OR5M7P, RP11-359P18.7, OR2T3, KRT8P37, RP11-146F11.3, MIA2, GLRA4, AC018442.1, COL6A5, KRT8P13, RP11-482L11.1, MARK2P17, DRC1, MCHR1, NMUR2, HSPA8P5, GPR88, WDR87, RP11-334L9.1, FKBP1C, RP11-578F21.4, FAM186B, AMER2, CALHM4, KRT8P42,
TRPM8, WNT4, SH2D4B, KRT8P50, RP4-673D20.3, GP1BA, OPRK1, HOXA11, TESK2, RGSL1, BSN, ABHD1, FPR2, SLC6A20, ADAMTS7P3, CYP27C1, ESPNL, NWD1, ZNF239, FAM227B, SLC10A6, NFKBID, BANK1, TTLL11, ELMOD1,
RPSAP52, SLC7A4, HTN1, TGFB1, PTPN6, TLCD3B, SPATA33, CHRNB2, TRPV3, SORCS2, RTN4RL2, TAGAP, RBP5, RGL4, SEC14L4, PACC1, SLC14A2, ZNF177, ADAMTS17, PTPRN2, DHRS2, AAK1, CTNNA2, F2, FOXD1,
TLN1, C7orf25, CCHCR1, SLC13A3, SNX20, DNALI1, ZNF596, GLB1L3, PPP1R1B, DPY19L2P3, QTRT2, LBX2, LRAT, GMEB2, SLC35D4, ALOX5AP, SLC35E2A, SYK, STK31, HOMER2, CUX2, STPG1, ZNF350, OLA1P3, CEP128,
ZNF584, TMEM218, RSKR, PABPC5, WDFY4, RPH3AL, NIF3L1, APBA1, EVC2, GRID2, BIN2, EPHB6, NECTIN3, CTNNAL1, KXD1, NACAD, ZNF112, MED19, FIGNL2, PRKCD, APLF, IDH3B, STX11, H4C1, SLC25A38,
ZNF414, SLC25A25, SALL4P5, CYP4F29P, NCR3LG1, PLPP2, MRPS5, AGPAT3, TRAPPC4, WDR72, RIC3, ZNF513, LRRC8C, ZMIZ2, THSD1, CHST14, KRT8P46, LEO1, RSAD2, ILF3, OSBP2, MAPK13, CFI, ABL2, UVRAG

Transcription factor: NRF1 (nuclear respiratory factor 1)
